Relations of Saccharomyces cerevisiae RNH1 in curated interaction databases, through Pathway Commons

RNH1 interacts with CCR4 (BioGRID) [PMID 29158339].